prkcq
Danio rerio, FishEnrichr library WikiPathways 2018

Set type: genes taking part in a curated pathway

Genes (46):
arf6b arhgap33 crk ehd2a enpp1 flot1b flot2b gab1 grb14 hrasa inpp4ab lipeb map2k2a map2k4a map2k6 map2k7 map3k10 map3k12 map3k13 map4k3b mtor pfklb pfkma pik3c3 pik3r2
pik3r4 prkchb prkci ptpn1 ptprfa rac1b raf1a rrad sgk1 sgk2a sgk3 si:ch211-1i11.3 socs1a sos1 sos2 stx4 stxbp1a stxbp2 stxbp3 stxbp4 tsc1a
